Cervus nippon yesoensis: curated Gene Ontology annotations
Source: UniProt-GOA
Evidence codes: ISS sequence or structural similarity

mitochondrial inner membrane (cellular component, GO:0005743)
- MT-CYB (Cytochrome b): located in, ISS
